# U4/U6 x U5 tri-snRNP complex

Organism: Xenopus tropicalis
Source: Gene Ontology annotations
Aspect: cellular component
Evidence codes: IBA biological aspect of ancestor; IEA electronic annotation; ISS sequence or structural similarity

A ribonucleoprotein complex that is formed by the association of the U4/U6 and U5 snRNPs.

Genes annotated directly (4):
- cfap410 (cilia and flagella associated protein 410): part of, IEA
- lsm8 (LSM8 homolog, U6 small nuclear RNA associated): part of, IEA
- prpf31 (pre-mRNA processing factor 31): part of, IEA; ISS
- txnl4a (thioredoxin like 4A): part of, IEA

Genes annotated directly: part of, IEA; IBA (5):
- prpf3 (pre-mRNA processing factor 3)
- snrpe (small nuclear ribonucleoprotein polypeptide E)
- sart1 (SART1, U4/U6.U5 tri-snRNP-associated protein 1)
- lsm3 (LSM3 homolog, U6 small nuclear RNA and mRNA degradation associated)
- txnl4b (thioredoxin like 4B)

Genes annotated directly: part of, IBA (12):
- eftud2 (elongation factor Tu GTP binding domain containing 2)
- snu13 (small nuclear ribonucleoprotein 13)
- lsm2 (LSM2 homolog, U6 small nuclear RNA and mRNA degradation associated)
- snrpd2 (small nuclear ribonucleoprotein D2 polypeptide)
- snrpb (small nuclear ribonucleoprotein polypeptides B and B1)
- prpf4 (pre-mRNA splicing tri-snRNP complex factor PRPF4)
- lsm5 (LSM5 homolog, U6 small nuclear RNA and mRNA degradation associated)
- lsm6 (LSM6 homolog, U6 small nuclear RNA and mRNA degradation associated)
- znf608 (zinc finger protein 608)
- zmat2 (zinc finger matrin-type 2)
- prpf18 (pre-mRNA processing factor 18)
- prpf6 (pre-mRNA processing factor 6)

Identifier: GO:0046540
Synonyms: U4/U6.U5 snRNP complex
Parent terms: is a spliceosomal tri-snRNP complex
